5-diphosphoinositol pentakisphosphate 1-kinase activity
Macaca mulatta, Gene Ontology annotations

Catalysis of the reaction: ATP + 1D-myo-inositol 5-diphosphate pentakisphosphate = ADP + 1D-myo-inositol bisdiphosphate tetrakisphosphate.

Identifier: GO:0033857
Parent terms: is a diphosphoinositol pentakisphosphate kinase activity
Aspect: molecular function
Evidence codes: IBA biological aspect of ancestor; IEA electronic annotation

Genes annotated directly (2):
- PPIP5K1 (diphosphoinositol pentakisphosphate kinase 1): enables, IBA; IEA
- PPIP5K2 (diphosphoinositol pentakisphosphate kinase 2): enables, IEA; IBA
